Organism: Mus musculus
Source: TFLink, small- and large-scale evidence (part 4 of 4)

Targets, continued:
Nr6a1, Ghitm, Polr2e, Uspl1, H2ac22, Slc7a8, Gars1, Spry4, Zfx, Mpnd, Rps12, Guk1, Gm10401, Gdpd3, Zfp764, Tubb5, Cbs, Tox4, Xntrpc, Cyp7b1, Adam15, Msc, Rpl23, Pygb, Fbxw9,
Skint1, Mydgf, Mfhas1, Pcca, Pla2g15, Neu3, Arhgap6, Sf3b4, Atf7, Retreg1, Ago4, Xpc, Ndufb4, Orc2, Uhrf1, Cacna2d4, Pa2g4, Vgll4, Tfdp1, Pttg1ip, Bap1, Jak3, Adamts14, Eps8, Asf1a,
Akap7, Hoxc10, Atp5mk, Mtrex, Stxbp5, Rps19bp1, Mis18bp1, Rph3al, Psmb3, Nol6, Map2k2, Lef1, Rerg, Rhod, Zfp354b, Trim32, Creb1, Kynu, Spns1, Agap2, Slc17a9, Abhd16a, Wasf2, Prdm15, Tprg1l,
Zdhhc20, Gas2l3, Zwint, Gatd1, Dennd10, Fbxo44, Egfl7, Ech1, Fgf6, Itgae, Dlg5, Phka1, Isca2, Art3, Lbx1, Mtarc2, Pink1, Bcl10, Tmem132e, Cplx3, Dsel, Kin, Cntnap5b, Cul4a, Dlg1,
Ugt8a, Zfp142, Srrm4, Trim23, Vangl1, Smg1, Urb2, Rbbp6, Pip4k2b, Pnp, Ap2b1, Cep162, Kif26a, Tbc1d19, Eif3k, Gins4, 1600014C23Rik, Mrps21, Ark2n, Ranbp1, D630045J12Rik, Atp5f1e, Snx21, Hsd17b14, Nr2f6,
Actc1, Gabrp, Cyp4b1, Slc12a2, Lmtk3, Smim14, Dlx2, Bola3, Cep128, Rnf2, Ifrd2, Fbxl17, Acss1, Ccnyl1, Loxl1, Tlr2, Mrps28, Cdcp1, Insyn1, Zfp612, Flt1, Mul1, Mageb3, Btbd7, Capn5,
Stra6, Cntrl, Ndufa10, Ccdc127, Mcm10, Brd4, Lmbrd1, Tdrd3, Chl1, Zfp346, Gm9949, Tpm3, Cbfa2t3, Spart, Cenpv, Jmjd8, Chsy3, Adcy9, Paqr3, Lsm8, Col4a2, Mpi, Ccdc88c, Fam171a2, Scrib,
Arfgap1, Rxrg, Lamp1, Prss38, Klf16, Krtap31-2, Kctd1, Pfdn2, Ropn1l, Rtel1, Egflam, Ccdc121rt3, Peg10, Tenm2, Chrm1, Mdm4, Fbxo4, Hk1, Pcdh9, Prss23, Slc24a4, Pgr15l, AB124611, Tagln2, Klc3,
Nr1d2, Pdf, Ankrd60, Plcxd2, Kdm4d, Acot9, Capn10, Hid1, Zfp11, Zbtb26, Il1r2, Arl14ep, Mettl25, Chek1, Tmem131, Zfp354a, Pyy, Rdh7, Tent5b, Gm2974, Trappc14, Trim39, Rnf8, Fdps, D030025P21Rik,
Ctcfl, Coxfa4l3, Tifab, Vti1b, Zfp324, Pigc, Naa60, Tmem132c, Cd46, Acot11, Atp5pb, Gm42791, Dera, Golga7, A830005F24Rik, Gm27021, Ube3c, Rgs17, Cep295nl, Kctd2, Sertm1, Plcg1, Rorb, Dnah9, Usp27x,
Wipf1, Otud6b, Cisd3, Ufm1, Zfp423, Suclg1, Vat1l, Kcnj15, Pih1d1, Abhd5, Mocs2, Xpot, Nxpe2, Serinc4, Rab27a, Cdhr1, Mcfd2, Mtcl3, Lrtm1, Olfm3, Rps6kb2, Cdc42ep1, C1qtnf12, Abhd16b, Spaca7b,
Tnrc18, Penk, Tram2, Chek2, Dnaaf8, Phyhd1, Cmtm2b, Txnrd1, Flvcr2, Yipf6, Adam9, Rpl22l1, Foxred1, Plekhb2, Mak, C730034F03Rik, Myo5a, Sptlc2, Pccb, Kiaa1522, Hsdl1, Eef1g, Tsnax, Rps6ka6, Cngb1,
Raf1, Slc35b4, Ddhd1, Tomm5, Zbtb5, Fnbp1, Cmah, Rps29, Eif4enif1, Hs1bp3, Prrx2, Hif1an, Mertk, Hoxa7, Lhfpl7, Ddx55, Tmem237, Mrpl18, Scoc, Pef1, Atg16l1, Ndufb9, Lonrf2, Nr1h2, Rab11b,
Slc30a1, Atxn7l1, Unc119b, Dym, Pou6f1, Smap1, Kxd1, Dipk1a, Ywhae, Borcs6, Kif1b, Pkd2, Ptp4a2, Heatr3, Nrip1, Mip, Ring1, Smug1, Tpm1, Scarf1, Vipr2, Rab11fip3, Nr1i3, Alcam, Cd55,
Rasgef1a, Eif3m, Stmn1, Cntnap2, Tmem170, Npl, Asprv1, Smim10l1, Krtap5-3, Wdr1, Ptges, Syt9, Diaph1, Erc2, Slc30a6, Brd3, Pptc7, Cct5, Lyset, Rad51ap2, Csnk1g3, Tmem138, Scml4, Rabggtb, Esyt2,
Zfp639, Dnaaf6, Afap1l2, Frmd4b, Pdia3, Eif2ak1, Npepps, Polr2h, Sypl1, Hyls1, Prkrip1, Rnf144a, Cul9, Dgcr2, Gpr153, Ammecr1l, Rab5c, Srgap2, Mrpl40, Rilp, Cyfip1, Traj2, Maml2, Lyzl6, Carinh,
Ankrd22, Cenpl, Sik1, Sox10, Spata20, Mvb12b, Sin3b, Tspan12, Klk1b8, Lrfn2, Rgs4, Trip10, Gmcl1, Mrps18c, Pi4ka, Ltk, Zbtb7b, Cstad, Etv5, Bahd1, Eid1, Klk14, Cnih3, Cd8b1, Map3k12,
Ank3, Wdr83, Slc9a7, Col22a1, Zfp879, Sipa1, Il6ra, Preb, Pcgf5, Desi2, Mrpl14, Ppfia3, Cct3, Tnfaip2, Ctdsp1, Ipcef1, Stard10, Nsmce2, Akr7a5, Tfeb, Aco2, Mlph, Snx25, Mpp1, Dpcd,
Zfp69, Tyrp1, Rps5, Odad3, Adsl, Ankzf1, Peds1, Ranbp6, Stt3b, Phldb3, Gng14, Nsun3, Vav2, Ube2v2, Sertad1, Rnf213, Adarb1, Rps16, Tepsin, Dtx3, Lrtm2, Snx19, Asns, Nrg1, Plac8,
H1f3, Smyd5, Dnaja3, Clvs2, Far1, Dpp10, Cdh18, Mapkapk2, Crebrf, Wnt1, Gstz1, Tsc22d2, Polg2, Fam151b, Fam199x, Garin5a, Gnai2, Prkag2, Atp6v0a1, Pelo, Adgrv1, Hps4, Ggct, Aifm2, Klf3,
Cdh11, Trim44, Nudt18, Slitrk2, Mrpl30, Mtx1, Ago2, Lpo, Pmf1, Gm10447, Sarnp, Syt5, H2bc22, Dlx1, Dlx6, Rfesd, Ino80, Tmem223, Rbm27, Upp1, Ptgs2, Samd11, Pacsin3, Zfp933, Dph1,
Mta1, Acbd3, Trp53tg5, Noxo1, Sdcbp, Cdpf1, Acoxl, Gabbr2, Zfp61, Tiam1, Flt3, Gcnt4, Fam169b, Raph1, Trmt44, Bmp8a, Arrdc4, Mmd2, Pcdhac1, Gm9903, Zfp532, Gtf3c1, Eddm13, Pum1, Large2,
Lrrc74b, Trav13n-4, Lamb2, Hsd3b7, Hnrnpll, Acsbg1, Tac4, Creb3l2, Haus5, Acot12, Sp1, Pgam5, Tmc4, Defb9, Mcl1, Cd209b, Rec114, Tmem70, Lad1, Ap1s1, Camkk2, Kif1c, Sema3c, Esco1, Edem3,
Pheta1, Plin2, Gss, Tnnt1, Rint1, Itga8, Zcchc12, Arl5a, Ypel4, Napb, Pold3, Vegfa, Dchs2, Pcsk2, Lrba, Rps7, Dnah17, Ccdc28a, Crocc, Cfap54, Pkd2l1, Ep300, Tube1, Zdbf2, Tulp4,
Plch1, Dyrk1a, Akr1e1, Lonrf1, Farsa, Tgm2, Bag2, Cckbr, Tpbgl, Lmo4, Pbx4, Cryzl1, Rrbp1, Birc3, Tmx4, Ghsr, Pcnp, Lmo2, Bcas1, Or10ah1-ps1, C1galt1c1, Ccser1, Rfk, Siah1b, Ipo5,
Grhl3, Alyref2, Pax2, Nrn1, Tshz1, Spock1, Siglec5, Loxl4, Cd40, Usp20, Psmg2, Gpalpp1, Jmjd7, Ddx46, Gabrg3, Alg3, Kbtbd7, Orc1, Ppp1r16a, Alms1, Slc25a42, Serpina1e, Ticam1, Rprd2, Nxpe3,
Gadd45a, Tyw1, Arrdc1, Smarcc1, Slc22a14, Frg2f1, Ltb4r2, Nprl3, Cul5, Snx17, Ikzf4, Stxbp3, Rab38, Dpy30, Sh2b3, Traf1, Rsbn1, Gm20532, Pcdh18, Pex10, Ubqln5, Sbno1, Cdk7, Tex22, Ido1,
Ptprj, Casc3, Samd10, Slco3a1, Dync2h1, Abl1, Rwdd2b, Nckap5l, Flywch2, Tnn, Pnma5, Mad1l1, Creg2, Tcf19, Rgs8, Tanc2, Nrxn2, Wdr83os, Csf1, Ddx54, Atxn7l3, Kcns2, Tmem269, Rps24, Srxn1,
Casp8ap2, Rhoa, Gtf2h5, Myl3, Prune2, Jakmip2, Nae1, Tmod2, Sec62, Ugdh, Adam17, Nlk, Ube2i, Mdc1, Nckap1, Fam120b, Gipc3, Asap3, Sap30bp, Zcchc2, Prkcg, Cyp4v3, Sde2, Wrap53, Dynlt2b,
Fzd2, Jade2, Zmat4, Rpl10, Uts2r, Rin1, Ptprz1, Gm10153, Als2, Slc22a8, Tsga10, Rbm5, Pdia4, Sprr1a, Dgkg, Psip1, Mt1, Wdr4, Mtmr7, Ifi27, Mtmr11, Tsacc, Brix1, Rgs7, Tas1r1,
Sparcl1, Chchd6, Capn12, Ttc24, Zfp105, Astl, Thop1, Plk4, Nub1, Acsl4, Gm15446, Cfap20dc, Inpp5d, Agxt, Cpsf4l, Ifngr1, Zfp382, Magt1, Pbdc1, Fxyd1, Fbxo38, Slit3, Leng9, Tti1, Ptpn5,
Sel1l3, Fbln1, Srpk1, Plekhm2, Sil1, Ostm1, Rabep1, Got1l1, Batf2, Kirrel3, Ccdc43, Gnai1, Zfp882, Sos1, Glp1r, Polr1f, Atp6v1c1, Nebl, Col12a1, Sir2l1, Bcl2, Hoxc6, Elavl1, Tmem243, E2f7,
Gaa, Rasef, Adcy5, Patl1, Barhl2, Pdlim2, Gbf1, Krt81, Cops9, Morc4, Wfdc9, Anapc15, Ptpn13, Mterf4, Rab11fip4, Usp42, Tcerg1, Cand1, Pdzd4, Terf2, A130057D12Rik, Syt16, Fam13a, Cd300lb, Actl11,
Snx3, Rnf14, Plekhh1, Gsap, Tut7, Camk1, Coro1a, Rai2, Ttll7, Mn1, Syngr3, Zc3hav1, Fam131a, Eepd1, Otog, Mast3, Nrsn2, Iqgap2, Cxcl12, Sorbs2, Mgst1, Qtrt2, Ptger4, Ski, Zfp81,
Muc20, Or13c25, Nudt8, Rtbdn, Odr4, Fgfbp1, Miip, Ptcd3, Nuf2, Syncrip, Rspo4, Lyzl4, Nmu, Nup155, Slc1a1, Gnl1, Tcf20, Rhebl1, Pawr, Soat1, Mcm2, Mif4gd, Cchcr1, Csnk2b, Setbp1,
Cxcl16, Fhdc1, Mib1, Pitpna, Dcc, Pou3f3, Hsbp1l1, Nfatc2, Gpat3, Necap1, Naa38, Pabpc5, Emp1, Hspa9, Dpy19l3, Scd2, Pds5b, Clns1a, Rev1, Hmx1, Syne1, Rhd, Cacng7, Strc, Slc35a4,
Trav13-4-dv7, Uvssa, Aff1, Ei24, Gpatch2, Ccl22, Pip5k1c, Knop1, Kcnd2, Dcun1d3, Tacr2, Fkbp9, Amdhd2, Pnma3, Ttll12, Fam161a, Cish, Plcl2, Scx, Ltbp1, Med11, Ppp1r12b, Eif5a, Selplg, Hhatl,
Aak1, Zfpl1, Cabcoco1, Sim1, Fbxo30, Kif23, Rbm4, G430095P16Rik, Ttc39b, Xpnpep1, Mlkl, Fgf5, Slc25a34, Fam50a, Zfp36, Rpl8, Gm29427, Cog6, Polr2l, Rlf, Slc6a2, Ppp3cc, Bbs10, Adss2, Psmc3,
Sgsm3, Atp12a, Hmgn2, Socs2, Cgnl1, Gemin6, Mcc, Elk3, Lmna, Fnta, Cand2, Cd44, 4931429L15Rik, Pibf1, Lgals1, Crybb2, Gp1bb, Ninj2, Tpd52l1, Slc16a13, Aldh2, N4bp2l1, Secisbp2, Frzb, Slc16a10,
Efhd2, Adm2, Glrx2, Brms1l, Phf23, Tenm1, Eif4h, Fgf13, Tex2, Ripk3, Rell1, Zic4, Bltp1, Trp53inp2, Elmod2, Dclre1b, Clec18a, Arhgap23, Zmym5, Neil3, Capn7, Zranb2, Pex7, Stra8, Dzip1,
H2-K1, Cacfd1, Slc44a3, Evl, Mrc1, Mapkapk5, Tmem267, C2cd4c, Wdr70, Riok1, Xpa, Selenom, Crebzf, Cdh2, Tmem89, Mybl2, Fam193a, Tipin, Ak7, Acad8, Cyp2a12, Rbm17, Map3k4, Ypel1, Gen1,
Mroh3, Oas3, Hnrnpa0, Txnrd3, Rnd1, Arhgef16, Cd63, Polr1a, Katnal1, Irf2, Gm5468, Pls1, Ceacam1, Npw, Nprl2, Wscd2, Trit1, Lrrfip1, C3, Spz1, Odad4, Slitrk4, Lmx1a, Zfp513, F3,
Zfp280d, Opa3, Klhl11, Atp6v1d, Arl10, Ell2, Ptk7, Cebpa, Ppm1a, Dcps, Ptbp1, Actr10, Hapln1, Sh3d19, Dnajc4, Mtcl1, Clstn2, Bmp6, Kcnab1, Morn3, Ifna4, Myo5c, Foxp1, Tmem132d, Tgds,
Oaz2, Ube3a, Tchp, Ablim3, Vsx2, Fbxo7, Myh7b, Gnb4, Natd1, Snx11, Kat8, Chd3, Fmn2, Pola1, Necap2, Pwwp2a, Cela3b, Ropn1, Ccdc97, Eno1, Pcdhgc4, Bzw1, Jrk, Fchsd2, Pcbp2,
Gng8, Arsa, Rps6ka1, Rfxank, Gzmm, Vsig10, Xpo5, Mtmr3, 4933407L21Rik, Gprc5a, Grem1, Ggt5, Slc9a5, Tes, Cox11, Aqp9, Kcnk12, Bex2, Fam3b, Usp53, Hamp, Eprs1, Zfp648, Pnma1, Inppl1,
Csf3, Cope, Zfp112, Eif2b5, Scd1, Btbd19, Zbtb8a, Hirip3, Trmu, Samd13, Ppy, Sfmbt2, Haus8, Grik2, Adipor2, Synpo, Sec22b, Cuta, Slc19a2, Psmd6, Ugt1a6b, Cryz, Ppp1r3c, U2af2, 4933427D06Rik,
Cyp20a1, Lvrn, Chmp6, Phf11b, D430019H16Rik, Med6, Dock9, Mbd5, Myo6, Ntsr1, Id2, Zpbp2, Eif3c, Slc38a7, Dnajc9, Zfp87, Ackr5, Wbp4, Cnpy3, Mrpl44, Spata33, Smad3, Lpcat2, Dmrt2, Ppp1r36,
Tet3, Clec10a, Lpar6, Htatsf1, Sparc, Irag2, Rln1, Triobp, Dhx34, Cyp2s1, Gspt2, Avpr1b, Yy1, Wipi2, C1qtnf4, Bbip1, Arhgap42, Eif1ax, Rnf113a1, Aldh3b3, Sfmbt1, Rffl, Tex10, Nphp3, Oasl2,
Kctd9, Cit, Cmtm2a, Vtcn1, 9530068E07Rik, Rarb, Mlxip, Fzd5, Trpc4, Syndig1, Pgap4, Zfp213, A330017A19Rik, Slc11a1, Aamdc, Tubb2a, Cecr2, Rbm47, Apip, Rgs19, Robo4, Folh1, Vma22, Rab5a, Mccc1,
Med15, Pfkl, Prkg2, Npy4r, Flacc1, Kcnab3, Gnb2, Camsap2, Frs2, Pbxip1, Chi3l1, Tmem18, Tmem126b, Mlxipl, Itga1, Emx2, Fcnb, Zfp703, Catip, Sh3rf1, Rps18, Tlr9, Bmi1, Ly6g6c, Chst3,
Cdk5rap3, Mrps35, Gnas, C1d, Cd72, Gdpd2, Cd160, Maoa, Zdhhc24, Tmem184b, Sh3gl1, Srp68, Paics, Sox6, Cpb2, Mob1a, Slc39a14, Zfp946, Gldc, Lhx8, Rtkn, 2310034G01Rik, Gm527, Atpaf2, Acad12,
Rad21, Pfkm, Birc2, Tmcc1, Xxylt1, Josd1, Fam221b, E2f8, Shank3, Myb, Hps6, Znrf2, Gm28539, Dph3, Adrm1, Atp8b3, Hebp2, F8, Tmem256, Smcr8, Eml2, Serpinh1, Cox10, Stxbp5l, Cacna2d2,
Zfp512, Ppp1r15a, Tle3, Pole3, Rnpep, Celf4, Tas2r40, Wnk1, Kcnb2, Srcap, Pdzd2, Tmeff1, Rhof, Taf12, Tab2, Cd109, Herc1, Tm7sf3, Mettl27, Atp2a2, Bach1, Rpl7, Ndufs7, Gpc2, Ccdc38,
Atoh1, Gtf3c6, Mfsd2b, Eya1, Smg5, Kif2a, Plod2, Bend7, Dlc1, Nubp1, Herpud2, Alox15, Zdhhc15, Lrrc41, Gramd4, Hspbap1, Xrcc5, Supt20, Spc24, Nudt3, Zfp691, Kcnj8, Dbf4, Copz1, Echs1,
Zfp970, Gm10961, Hpf1, Cabp7, Cklf, Iffo2, Lix1l, Nup205, Fat2, Pde11a, Dnajc19, Zbtb7c, Ogdhl, Map4k3, Pgm3, Nle1, Ms4a6c, Emc7, Mcph1, Serinc5, Cmbl, Eogt, Batf3, Psmc1, Pigg,
Rin3, Prpf18, Ndrg1, Ifit1, Galt, R3hdml, Tacc2, Fut1, Trnp1, Rdh10, Fezf2, Polr3gl, Clasp1, Ubxn7, Pacs2, Gemin7, Cdc20, Tmem219, Acaca, Taok1, Marchf10, Ca4, Eif4e, Gcnt2, Tnni1,
Pkd1l2, Usp13, Sh3bp1, Lipa, Hsd17b8, Atp6v1b2, Fas, Nupr2, Hbegf, Mid1, Psma5, Gtf2b, Zfp667, Slc30a3, Zfyve16, Plekhh3, Gm12258, Rundc1, Lsm7, Shox2, Zfp472, Fam227b, Trappc1, Ssbp3, P3h1,
Epha4, Slc27a6, Klf2, Vamp2, Adgrl3, Mpz, Thrap3, Hoxa4, Card10, Setd2, Pde1b, Crls1, Fbxl7, Mdh2, Osr1, Mapre3, Trpv3, Smndc1, Cacna1a, Mtrr, Foxb2, Itpka, Trappc8, Gabpb1, 6430548M08Rik,
Atg7, Rfc2, Zfpm1, Il10ra, Ankrd29, Arhgef15, Cachd1, Nop14, Dkc1, Rpl23a, Polb, Lhx1, Ell3, Pdzd11, Kcna10, Rnf130, Ankra2, Mrgpre, Naxd, Pdlim7, Fbxo16, Cdc42ep5, Pcdh11x, H2ac13, Selp,
Snupn, Tmem218, Pctp, Nelfa, Dnajc7, Paxx, Ppm1e, Thsd7b, Brsk2, Mreg, Mtfr1, Hmgn1, Ctsll3, Fam47e, Lrrc3, Skp2, Jph2, Rnf122, 4930447C04Rik, Zbtb45, Hrc, Fzd1, Ypel3, Gm5444, Insr,
Litaf, Sars1, Zfp644, Cdc20b, Ly6g6d, Smap2, Ppm1g, Wdfy3, Dhx38, Clk1, Amotl1, Pole, Mok, Btd, Slc19a3, Sanbr, Arhgap45, Tfpt, Iglc2, Apoc1, Trub2, Cep44, Itpa, Wdr5, Fuz,
Scube1, Ube2g2, Mcoln1, Hmgn3, Igsf1, Slc22a15, Ddx56, Mmgt2, Pak4, Igkv8-21, Dhrs11, Bin1, Calca, Slc4a11, Aqp8, Rnaseh2c, Mpv17l, Arf5, Pip5k1b, Cep135, Rpl30, Fcna, Cdc37l1, Rcbtb2, Lgi4,
Itgb3, 1810024B03Rik, Ino80c, Zfp189, Lsm12, Ttc1, Acot7, Fam111a, Rps6ka3, Col16a1, Scube3, Cela3a, Cebpz, Senp7, Rasgrp1, Dlgap4, Snx14, Lgi1, Cwh43, Rcc1, Slc25a23, Tgm3, Rras2, Gstt3, Srsf4,
Adck5, Tmem63a, Snrnp25, Slitrk3, Ror2, Wnt2b, Padi1, Adat2, Duox2, Frat1, Ecsit, Gnaz, Mthfd2l, Pnrc2, Dhrs7b, G6pc3, Efcab3, Rrad, Cox7a2l, Urb1, Nek5, Rangap1, Eif4e2, Slc22a21, Mcoln2,
Tmem139, Vsig2, Acad10, Deup1, Alpl, Wdr11, Ascc3, Chmp7, Fam171a1, Usp24, Slc25a46, Tstd2, Nusap1, Nav2, Fuom, Hs3st3b1, Chd6, Kif1a, Ptpra, Pebp1, Bicc1, Thnsl1, Pdzk1, D630036H23Rik, Vegfd,
Col6a2, Nos3, Abhd11, Lsm4, Ank1, Kcnip3, Gga3, Crip2, Rcl1, Rsl1, Sae1, Il31, Mef2d, Asic1, Slc36a2, Atraid, Ifih1, Ccne2, Fev, Mgat1, Exosc5, Snrpf, Chordc1, Timm17a, Nat8f1,
Sh3gl3, Aimp1, Zfp384, Mtcl2, Taf10, Ntn3, Spats1, Csf2, Crb2, Nfat5, Rnf222, Tnik, Gpx4, Hrh1, Rcc2, Rlim, Sbf1, Rps15, Gm2a, Zfp932, Utp25, Ccdc88a, Gm16181, Hopx, Bloc1s1,
Phf21a, Fgf2, Gpr137c, Wwp2, Smim10l2a, Slx9, Ifnl3, Zfp1005, Rmdn3, Ttc14, Btbd17, Tex38, Medag, Slc25a29, Nsdhl, Zbtb16, Hcst, Zfp628, Sphkap, Gar1, Bglap2, Pde7a, Nudt13, Mtmr12, B3galt6,
Rars2, Crim1, Gemin8, H1f2, Rbm33, Togaram2, Gm16253, Osgepl1, Csnk2a1, Zfp867, 9030612E09Rik, Nck2, Cox5b, Npc1, Lsm3, Troap, Fxr2, Prr12, Nrm, Atosa, Sdc1, Pias1, Adig, Zdhhc2, Mrpl50,
Vps29, Ftsj3, Mboat2, Phldb2, Cdh5, Kat2a, Gm44503, Fstl4, Irak4, Rack1, Ficd, Gm29394, Tmem186, Lrguk, Zscan22, Cast, Erp29, Ogfrl1, Lpcat1, Mdm2, Olfml2b, P4ha1, Gm20422, Prkab1, Rrp1,
Arhgap40, Nme6, Nras, Oser1, Gas7, Ino80b, Btbd2, Mesd, Adck1, Rnf227, Coxfa4, Nsd2, Myc, Sdhaf4, Col20a1, Igkv2-137, Cdo1, Ubac1, Hspb8, Epm2a, Hsf1, Eif4a2, Pth1r, Nherf1, Abhd6,
Carm1, Mageb16, Fhl4, Krtap10-23, Grep1, H1f0, Noto, Tmco6, Lrriq1, Spire2, Cep95, Cyb5a, Necab2, Brwd3, Trim6, Akap11, Ehmt1, Zfp101, Rims1, Lamp2, Sgta, Gpr45, Epb41l4a, Tmie, Cox7a1,
Qrfp, Lmnb2, Marchf7, Plcd3, Atp6v0b, Ccni, Cdc42ep3, Zfp12, Arl4c, Sh3rf3, Tagln, Tnfaip1, Cfb, Sack1d, Arxes2, Dnajc8, Atg4b, Rad1, Plaat1, Ptch1, Arsk, Tmem67, Abraxas1, Lmod3, Cplane1,
Bsx, Fads2, Antxr2, D5Ertd579e, Slc25a15, Shank1, Rpl15, Gal, Syt4, Efnb3, Rwdd2a, Commd1b, Ssh2, Mapk3, Loxl3, Igkv8-30, Adcyap1r1, Emc2, Hrob, Faxc, Pura, Sltm, Msn, Osbpl7, Tpi1,
Ddx47, Srpk2, Nup50, Bpifb3, Mrpl9, Agl, Clasrp, Bmf, Wnt10b, Ercc2, Enpp1, Gas2l2, Tecpr1, Psen2, Cdhr3, Ankrd40, Lrrc34, Hnrnpu, Rbck1, Ighg2b, Cfap52, H2-T5, Dusp23, Cfap263, Zrsr2,
Pigu, Ccdc181, Ska3, Ap1b1, Depdc1a, Gng2, Fut7, Hexa, Foxo1, Nlrc5, Tbl1x, Col26a1, Ccn4, Gm10775, CK137956, Akr1cl, Itgam, Frat2, B4galnt3, Matk, 4933415A04Rik, Trip12, Eva1c, Pdia2, Trim66,
Shisa3, Cbfb, Fbrs, Midn, Elovl5, Dnali1, Rflnb, Zmiz2, Epb42, Hnf1b, Igfbpl1, Polr3b, Zfp551, Apeh, Dgat1, Ndufb2, Cfap157, Pced1a, Aatk, Camk4, Pum2, Il11ra1, Gm20715, Ugcg, Ppip5k1,
Spr, Bmp7, Ralgps2, Fzr1, Chrna9, Slc27a2, Pxmp2, Fscn1, Add1, Selenop, Wdr24, Cmtm6, Prpf31, Rftn1, Prdm1, Cpsf4, Mrps24, Nsg2, Tcp11, Ehf, Trim59, Dscam, Dhdh, Polr1has, Rasa1,
Sult1a1, Csf3r, Lrrc8b, Ubxn6, Camsap1, Nudt14, Cct7, Tpsg1, Hypk, A630001G21Rik, Mob1b, Virma, Xkr6, 1700025C18Rik, Eme1, Tomm70a, Rfc5, Proser1, Rit1, Tfr2, Sema3e, G2e3, Elapor2, Gpc1, Miga2,
Kctd13, Pus1, Spata6l, Cetn4, Scrn3, Rspo1, Ergic2, Gyg1, Lynx1, Lbp, Lrrc75a, Irf1, Itga10, Chst8, Bcas2, Gzf1, Pacrg, Arl5b, Isca1, Sympk, Ceacam9, Nova1, Cilp, Abcb7, Slco4a1,
Rps13, Aldh1a2, Cd274, Cubn, Poll, Tnfaip3, Supv3l1, Csf2rb, Stk4, 4933424G06Rik, Suclg2, Mogat1, Lrrc45, Ildr2, Tmsb10, Prlr, Lbr, Cd3g, Zw10, Casr, Tmem158, Itgb2l, Mill2, Lca5l, Arih2,
Ankrd46, Zzz3, Moxd1, Foxf1, Rac1, Coch, Fgfr1op2, Gm8206, Mcts2, Zfp597, Micall2, Eny2, Wdr13, Bod1l, Zbtb1, Usp12, Cflar, Tubgcp6, Sppl2b, Gsk3a, Asxl3, Krabd3, Pnpla8, Psmd4, Smo,
Gabre, Gm20503, Etfdh, Itm2a, Ccdc92b, Mc3r, Insyn2a, Cpeb2, Pmm1, Adra1b, Nomo1, Osbpl3, Podxl, Pard3b, Slc66a2, Hint1, Tac2, Kmt5b, Ankrd13d, Crhr2, Ero1a, 4930522L14Rik, Cenph, Ppm1d, Krtap12-23,
Rufy2, Romo1, L1td1, Serf1, Nphp4, Pih1d2, Smim29, Tab3, Trp53rka, Mrps27, Exoc1, Gas1, Clcn3, Dok6, Tmem125, Lipe, Slc12a7, Hmg20a, Rce1, Vdr, Mpp2, Plcb4, Slc14a2, Trmt1l, Nherf2,
Ly6g5b, Necab3, Lsm11, Adamts17, Txnip, Trim37, Gm6569, Sec61a2, Taldo1, Mprip, Slc2a3, Spef1l, Olfm1, Mavs, Hint2, Prtn3, Homez, Leprot, Myh11, Pmepa1, Fam222b, Gm13539, Cdc6, Fbxo40, Optc,
Prdx1, Malsu1, Prdm8, Abcf1, Guca2a, Ush1g, Trim50, Ahrr, Cd93, Chd7, Phlda3, Itpk1, D430041D05Rik, St7l, Nek9, Styx, Ptprg, Proz, 2010315B03Rik, Gm28051, Apcdd1, Hnrnpm, Dynlt1, Bcam, Btnl10,
Tm6sf1, Lrrfip2, Rasa2, Akt1, Ets2, Rgs16, Rad9b, Prrt4, H2-Eb1, Ap3b2, Nfkb1, Ccna2, Nlgn1, Chka, Spef1, Mex3d, Gm20449, Abr, Cdyl2, Creb3l1, Ddx10, Fam236e, Lamc2, Ddx19a, Nbea,
Slc6a16, Dr1, Pabpc1l, Tmem132a, Slx1b, Coro1b, Klhl33, Dennd4b, Kcnj14, Zic5, Etl4, Sap30, Aldh1l2, Afg2a, Ankrd65, Slc44a1, Samd8, Mrps12, Tshr, Stk32a, Pusl1, Tet2, Sirt2, Zfp40, Plcl1,
Mideas, Actn4, Wdr6, Arfip1, Ddx59, Wdr81, Ovol1, Lair1, Sfrp4, H2ac8, Elavl2, Ric8a, Sytl3, Phldb1, Sel1l2, Ptrhd1, Hipk1, Cnot6l, Rxylt1, Gm7324, Arl15, Dcaf11, Ip6k1, Gnal, Ptpn21,
Mbtps2, Grin2c, Smoc2, Pkp3, Msrb1, Zfp141, Krt16, Atp5f1d, Tmem108, Klhl29, Rgl3, Kcnb1, Ppp1r9b, Kbtbd13, Fam107b, Arhgap30, Washc5, Cpa6, S100a16, Kdm7a, Hivep2, Dnajc12, Psmb7, Elmo1, Polg,
Zfp449, Tmem273, Slc35b1, Kcnn2, Exo5, Mtbp, Adrb2, Uqcr10, Spsb1, Amotl2, Cry2, Rbmx2, Lypla2, Ajm1, Proca1, Myf5, Tspan14, Gm20708, Bhlhb9, Zfp961, Syngr1, Pkn1, Notch4, St3gal2, Cfap210,
Pam, Grin1, Gata6, Caln1, Zfp619, Btg1, Faf2, Kif26b, Tmem50b, Zfp395, Ap3m2, Cox6b1, Fis1, Nfyc, Sms, Limch1, Gimap8, Acp4, Heyl, Ttc33, Lasp1, Fign, Ss18l1, Ssr4, Tmtc4,
Epb41l1, Stimate, Arhgap27, Nfix, Adprm, Enkur, Pfkp, Nsa2, App, Tmcc2, Reep5, Ppp2r3c, Tafa3, Pdcd2l, Gnpnat1, Wipf2, Plppr2, Mtmr4, Bclaf3, Alpk2, Ddx39a, Thap7, Shc1, Arl2, Tmem40,
Ahdc1, Cnp, Cmtr2, Nrxn3, Fga, Psmb4, Ptcd2, Bmpr1b, Entpd8, Klk1b26, Tra2a, Mrpl35, Nectin3, Bora, Dock2, Yipf1, Ccdc68, Larp4b, Dsg2, Phactr2, Shroom1, Tnks2, Kdm4b, Htr1b, Peak1,
D17H6S53E, Dag1, Azi2, Dpm3, Alg5, Dvl2, Ano4, Rp2, Acvr1, Zbtb6, Syp, Retreg3, Cfap97, Tmem33, Tg, Aoc1l3, Coasy, Gas2l1, Strbp, Arhgef5, Srf, Pepd, Cpeb4, Emc6, Eef1d,
Rd3, Rmc1, Tpgs2, Krtap10-27, Ttc21a, Ankrd33b, Saxo2, Ccp110, Glra1, St6galnac6, Phf14, Ednrb, Rabl3, Mylip, E030030I06Rik, Mef2b, Atp1a1, Amn1, Tmem198b, Ppa2, Wdr41, Spdye4b, Itgal, Tmem176a, Slc6a15,
Nuak1, Agfg2, Erln, Pja1, Zfp850, Tnc, Zfp407, Cacna1b, Lrrc49, Mdn1, Tm2d3, Kptn, Erich2, Slmap, Zswim7, A2m, Ppm1h, Tgif1, Gorasp1, Ncstn, Rpap1, Mlec, Krtap5-5, Oas1g, Auts2,
Vil1, Qki, Rpp38, Igf2bp2, Arhgef38, Megf8, Ppic, Fbxw2, Retn, Rexo1, Egln3, Cntnap1, Sv2b, Polr2g, Zfp473, Cst3, Krtap5-4, Cemip, Etv1, Rpl13, Uba7, Nap1l2, Mycn, Rps6kb1, Peg3,
Hpca, Sgms1, Ptpn4, Ndor1, Mlip, Saa2, Rarg, Pvalb, Eng, Rbp1, Rad23b, Huwe1, Slc20a1, Ssbp1, Nrg4, Psmd14, Lrp10, Mmel1, Osbpl11, Entpd1, Pla2g2e, Tpd52l2, Usp19, Arrdc3, Nfx1,
Trpm4, Exo1, Cfap100, Hspa13, Ythdf2, Xab2, Rccd1, Emx1, Stard8, Gm17472, Emp2, Cct2, Ncapd2, Abca8b, Plin1, Pde3a, Zfp810, Ccny, Hectd3, Cd2ap, Vegfc, Alpk3, Amdhd1, Actg1, Prss35,
Mob3a, Prr36, Fst, Ccnl2, Rasl12, Krtap9-1, Akirin1, Fbln2, Dennd1c, Inha, Mid1ip1, Ccndbp1, Wdr91, Snapc5, Gnpat, Dnah14, Pagr1b, Aif1l, Entpd3, Ppp1r7, Barhl1, Psmd13, Snrpd3, Gtf3c5, Ccdc61,
Sack1c, Fblim1, Tnfrsf11a, Htr1d, Mns1, Cyp39a1, Rhog, Kcnq3, Slc6a13, Eci2, Gfm2, Tsn, Fam216a, Ca15, Lrrc47, Sesn1, Naxe, Slu7, Becn1, Fahd2a, Gpam, Tnfsf12, Dap, Hdhd3, Il13ra1,
4921504E06Rik, Gorab, Ncf4, Plekha6, Tbl1xr1, Nmrk2, Trpv4, Pilrb2, Epn3, Prkag1, Slc2a1, Pcdhga7, Cox4i1, Prss21, Ube2l6, Hcfc2, Hipk2, Cldn11, Smg6, Mia3, Kcnj6, Fgd4, Stt3a, Gpr19, Ppp1r3d,
Acap1, Itga6, Ccdc187, Psd2, Batf, Dppa3, Baz1a, Ppara, Celsr3, Mmp24, Tph1, Dnajc1, Arhgap22, Mrps18a, Pde5a, Apmap, Cfap206, Gfpt2, Mrps7, Ppt2, Slain2, Stx12, Trbj2-2, Rusf1, Fbxl21,
Ebag9, Pskh1, Calhm3, Socs6, Zc3h10, Pnn, Meig1, Tm6sf2, Specc1, Cib1, A930004D18Rik, Espn, Aldh6a1, Pbk, Dact2, Slc40a1, Cnot4, Lypd6, Zfp872, Sfswap, Tdg, Snph, Tspan3, Fbxl20, Acsl3,
Ly6m, Pcnx1, Sepsecs, D930048N14Rik, Tmem116, Mnt, Lbh, Etf1, Smg9, Kcnh6, Trmt10b, Anapc1, Ren1, Adprh, Il20rb, Adh5, Epha10, Tspan32, Tril, Mymx, Jun, Imp4, Elk4, Pced1b, Hspa5,
Ints14, Cytl1, Rpf1, Or10p22, Srrm1, Kdm2b, Krtap5-20, Sh3bp5, Ttc21b, Bloc1s6, Rock2, Zfhx3, Usp49, Trappc11, Crkl, Fam117b, Ehd4, Arhgef39, Ttc23, Ncaph, Galnt17, Gch1, Srsf11, Gipc1, Arid2,
Nrbf2, Cidec, Rap1b, Zbtb42, Trmt9b, Sec11a, Atp2c1, Itga9, Dab1, Gnat2, Adi1, Ms4a4d, Gm5617, Six5, Nme1, Eif3f, Rsl24d1, Klk1b27, Nars2, Trim10, Fam43b, Zkscan2, Kansl1, Tbc1d13, Ralgds,
Mxra8, Hs6st1, Zfand1, Erich5, Apoe, Brf2, Rnf224, Mpzl1, Tbx4, Uri1, Nanos3, Nrros, Naa10, Trnau1ap, Cnr1, Slc60a2a, Tsc22d3, Prrc2b, Cdc25b, Naa30, Samhd1, Slc25a44, Ttf1, Col6a5, Rab11fip5,
Rpl18a, Osbpl5, Cyb5rl, Nrap, Sez6l2, Dnajc11, Mfsd2a, Amot, Lysmd2, Ncan, Neto1, Hsh2d, Larp1b, Cmc1, Fra10ac1, Vegfb, Amer1, Ankrd27, Pear1, Mtpap, Mapt, Magoh, Lrig1, Slc9a9, Cuedc1,
Spag16, Tlk1, Arid3b, Chit1, Acox1, Plekha7, Elf1, Angel2, Slc9a8, Dand5, Habp4, Slc16a9, Meox1, Parl, Ptpru, Mybpc2, Adam5, Jag2, Cbx1, Nme8, Chic2, Suv39h2, Stum, Tmprss3, Pakap,
Ccdc12, Brca1, Oxsm, Nt5c2, Anp32e, Pcf11, Trp53i11, Pik3cd, Vav3, Anxa4, Kcnt1, Kcnj2, Rhoc, Myom3, Magi2, Mafa, Iqck, Sntb2, Tbcc, Atosb, Lats1, Zhx3, Trmt2a, Utp14b, Snd1,
Znrd2, Ralgapb, Klhl18, Cacng8, Sys1, Adam22, Bcl2l12, Rpn2, Msh3, Ly6g6g, Bsg, Panx1, Stk35, Cd19, Invs, Rps27a, Nup88, Gabarap, Hes6, Impact, Clcf1, Mrps33, Mif, Lrp12, Zfp811,
Gm15517, Srebf2, Ube2q1, Pdia5, Dnah10, Casp2, Prss55, Dlg4, Nfil3, Arl8b, H3c1, Tmem26, Rom1, Ect2, Syt7, Hivep1, Ifit2, Fbln7, Dcp1a, Atp7b, Chrnd, Tsc1, Camk2n2, Nr5a1, Gucd1,
Mpst, Csf2rb2, Gm6034, Pwwp3b, Ap1g1, AU040320, S100a2, Nphs2, Gbp2, Pou2f2, 1700056E22Rik, B9d2, Gm26897, Samd15, A230072I06Rik, Fndc4, Fhit, Cdh4, Prxl2a, Esrra, Ttc9b, Nelfe, E230025N22Rik, Dnaaf10, Hoxb3,
Dnajb9, Dcaf5, Mdk, Krtap10-26, Rtf1, Elk1, Sh3bgr, Ddx50, Gm2237, Parp10, Phyhipl, Soat2, Prxl2b, Cryzl2, Crx, Dbnl, Ubash3a, Fech, Tm9sf4, Dazap1, Slc36a1, Drc2, Ppp4c, Skic2, Axin1,
Ppp1cb, Unc13a, Ufl1, Rragd, Casp9, Senp3, Nt5dc1, Odf2l, Trp53i13, Gpr50, Git2, Dnmt3l, Pign, Unkl, Morc3, Hnrnph3, Axin2, Sdk2, Iglj2, Rwdd4a, Psma6, Pank3, Zfp106, Snx8, Fchsd1,
Tspan7, Cep295, Fam163b, Slc9a3, Suds3, Sstr5, Fxyd4, Rxra, Zfp622, Kif24, Agbl3, Npy2r, Nmb, Smim35, Ankle2, Mxra7, Txnrd2, Zfp27, Gpcpd1, Hectd1, Gan, Wdfy2, Myof, Nt5dc2, Klhl20,
Tax1bp1, Ikbkb, Setx, Gkn1, Fancf, Rpl35a, Treml4, Arl3, Tex14, Tbc1d4, Gpsm3, Ctu1, Wfdc10, Iffo1, Rsl1d1, Gm42688, Fam234a, Srp9, Alg2, Axl, Sars2, Kif22, Lefty2, Gmpr2, Slc26a2,
Bbc3, Wbp1, Rufy4, Mapkbp1, Aftph, Nek6, Cd59a, Ankrd34b, Pstpip1, Arf4, Hoxb4, Rab23, Rbm38, Vpreb1b, Ulk2, Glis1, Sdha, Themis2, Rpl3l, Entpd6, Lamtor3, Rps3, Cct8, Tmem204, Glyr1,
Rph3a, Smco2, Zbtb41, Ackr2, Yme1l1, Htr2a, Pigp, Pemt, Abcb4, Isl1, Tll2, Nid2, Fcgr4, Pan3, Pabpn1l, Zfp276, Krtap12-22, Napsa, Shc3, Chdh, Tfam, T, Marcksl1, 4930444P10Rik, Pes1,
Chn2, Cpne1, Ppm1n, Krtap10-21, Cmpk2, Mosmo, Mterf1b, Ints13, Dnajb1, Dars2, B9d1, Apod, Rilpl2, Slbp, Emilin3, Trappc2l, Dram1, Spsb2, Svop, Zfat, Slc38a2, Mims1, Tdpoz4, Fank1, Fbxo33,
Nxf7, Tekt5, Mcm3, Naa25, Il1r1, Csmd1, Phc2, 6430550D23Rik, Parp9, Mfng, Wdr35, Lrrc42, Kiaa0895, Serhl, Foxm1, Pms2, Rbfox3, Fgf20, Nkx2-2, Swt1, Ca10, Wwox, Bcl2l13, Igsf5, Ccnt2,
Elac1, Ldha, Ufsp2, Rsu1, Prss50, Nod2, Zfp120, Zfp260, Itga4, Zfp1006, Gsn, Prdm9, Rnf115

Transcription factor: Zic2 (zinc finger protein of the cerebellum 2)
